# resistance to chemicals: decreased (histatin-5)

Organism: Nakaseomyces glabratus CBS 138
Source: Candida Genome Database phenotype annotations

Genes whose perturbation gives this phenotype (2):
- TPO1_1: null, haploid, classical genetics PMID:27780306
- TPO1_2 (MFS transporter): null, haploid, classical genetics PMID:27780306

Parent terms: is a resistance to chemicals: decreased
